Organism: Homo sapiens
Source: Enrichr library Virus-Host PPI P-HIPSTer 2020
Set type: human proteins that interact, or are predicted to interact, with a virus or viral protein
Resource: http://phipster.org/

Genes (10):
APP, BAG3, COPB1, EP300, ESR1, GRB2, HSPA4, HSPA8, PPP2R1B, STAT1

Gene set: New Jersey polyomavirus-2013 small T antigen
